# RPL18

Organism: Homo sapiens
Source: miEAA, miRTarBase mature

microRNAs (16):
hsa-let-7b-5p, hsa-miR-106b-5p, hsa-miR-149-5p, hsa-miR-3674, hsa-miR-4661-3p, hsa-miR-4685-5p, hsa-miR-545-3p, hsa-miR-548c-3p, hsa-miR-548p, hsa-miR-6760-3p, hsa-miR-6819-3p, hsa-miR-6823-5p, hsa-miR-6837-5p, hsa-miR-6877-3p, hsa-miR-7113-5p, hsa-miR-744-5p
